Organism: Danio rerio
Source: Gene Ontology annotations
Aspect: biological process
Evidence codes: IMP mutant phenotype

Genes annotated directly (1):
- prkdc (protein kinase, DNA-activated, catalytic subunit): acts upstream of or within, IMP PMID:27566103; IMP PMID:27810924

GO term: T cell receptor V(D)J recombination
The process in which T cell receptor V, D, and J, or V and J gene segments, depending on the specific locus, are recombined within a single locus utilizing the conserved heptamer and nonomer recombination signal sequences (RSS).
Identifier: GO:0033153
Synonyms: T cell receptor V(D)J joining; T-cell receptor V(D)J recombination; TCR V(D)J recombination
Parent terms: is a somatic recombination of T cell receptor gene segments; is a V(D)J recombination
